# negative regulation of cytolysis

Organism: Homo sapiens
Source: miEAA, miRPathDB GO Biological process mature

microRNAs (1):
- hsa-miR-744-5p
